CHERP (Homo sapiens): relations recorded in curated interaction databases

CHERP interacts with ACTC1 (BioGRID) [PMID 30890647]; ADAMTSL4 (IntAct/BioGRID) [PMID 32296183]; AGGF1 (IntAct/BioGRID) [PMID 22365833]; ANLN (BioGRID) [PMID 31586073]; APBB1 (BioGRID) [PMID 16055720]; AR (IntAct/BioGRID) [PMID 33640491]; ARGLU1 (IntAct/BioGRID) [PMID 22365833]; ATF1 (BioGRID) [PMID 29884807]; AURKB (BioGRID) [PMID 31586073]; BIRC3 (BioGRID) [PMID 30948266]; BMI1 (BioGRID) [PMID 24457600]; BRD4 (BioGRID) [PMID 31239290, 35987950]; C1orf94 (IntAct/BioGRID) [PMID 32296183]; CASP8 (IntAct) [PMID 34591642]; CBX6 (BioGRID) [PMID 33961781]; CCAR1 (IntAct/BioGRID) [PMID 22365833]; CCDC97 (BioGRID) [PMID 33961781]; CCNF (BioGRID) [PMID 36114006]; CD44 (IntAct/BioGRID) [PMID 26496610]; CDC5L (IntAct/BioGRID) [PMID 20467437]; CEP55 (BioGRID) [PMID 25659891]; CFTR (IntAct) [PMID 36012204]; CHD3 (BioGRID) [PMID 28977666]; CHD4 (BioGRID) [PMID 28977666]; CHMP4B (BioGRID) [PMID 31586073].
CHERP interacts with CIC (BioGRID) [PMID 29844126]; CIT (BioGRID) [PMID 31586073]; CLK3 (IntAct/BioGRID) [PMID 32296183]; COMMD2 (BioGRID) [PMID 35271311]; COMMD4 (BioGRID) [PMID 35271311]; COMMD6 (BioGRID) [PMID 35271311]; CSNK2B (BioGRID) [PMID 35271311]; CTBP1 (IntAct) [PMID 31041561]; CYLD (BioGRID) [PMID 27591049]; DDRGK1 (BioGRID) [PMID 32807901]; DDX21 (BioGRID) [PMID 35271311]; DDX23 (BioGRID) [PMID 34079125]; DDX41 (IntAct) [PMID 25920683]; DDX46 (BioGRID) [PMID 35831314]; DHX15 (IntAct/BioGRID/HPRD) [PMID 12234937, 24304693, 29021621, 35831314]; DHX40 (BioGRID) [PMID 34079125]; DHX8 (IntAct/BioGRID) [PMID 22365833, 34079125]; DHX9 (BioGRID) [PMID 35271311]; DNAJC8 (HPRD) [PMID 12234937]; DOT1L (BioGRID) [PMID 35850772]; DTX2 (BioGRID) [PMID 35198878]; E2F1 (BIND) [PMID 12808131]; ECT2 (BioGRID) [PMID 31586073]; EMC2 (IntAct/BioGRID) [PMID 26496610]; ESR1 (BioGRID) [PMID 33731348].
CHERP interacts with EWSR1 (BioGRID) [PMID 21988832]; FASTK (IntAct/BioGRID) [PMID 32296183]; FGF13 (BioGRID) [PMID 33961781]; FGF8 (IntAct/BioGRID) [PMID 28514442]; FGFR2 (IntAct/BioGRID) [PMID 28514442, 33961781]; FIGN (IntAct/BioGRID) [PMID 32296183]; FKBP15 (BioGRID) [PMID 35831314]; FRA10AC1 (IntAct/BioGRID) [PMID 22365833]; FUS (BioGRID) [PMID 29884807]; FZR1 (BioGRID) [PMID 33306668]; GLDC (BioGRID) [PMID 34244482]; GNL3 (BioGRID) [PMID 35271311]; H1-1 (BioGRID) [PMID 33961781]; H1-3 (BioGRID) [PMID 33961781]; H1-4 (BioGRID) [PMID 33961781]; H1-5 (BioGRID) [PMID 33961781]; H1-6 (IntAct/BioGRID) [PMID 28514442]; H2AC11 (BioGRID) [PMID 33961781]; H2AC13 (BioGRID) [PMID 33961781]; H2AC15 (BioGRID) [PMID 33961781]; H2AC16 (BioGRID) [PMID 33961781]; H2AC17 (BioGRID) [PMID 33961781]; H3C1 (BioGRID) [PMID 26527279]; H3C10 (BioGRID) [PMID 26527279]; H3C11 (BioGRID) [PMID 26527279].
CHERP interacts with H3C12 (BioGRID) [PMID 26527279]; H3C2 (BioGRID) [PMID 26527279]; H3C3 (BioGRID) [PMID 26527279]; H3C4 (BioGRID) [PMID 26527279]; H3C6 (BioGRID) [PMID 26527279]; H3C7 (BioGRID) [PMID 26527279]; H3C8 (BioGRID) [PMID 26527279]; H4C1 (BioGRID) [PMID 30804502]; H4C11 (BioGRID) [PMID 30804502]; H4C12 (BioGRID) [PMID 30804502]; H4C13 (BioGRID) [PMID 30804502]; H4C14 (BioGRID) [PMID 30804502]; H4C15 (BioGRID) [PMID 30804502]; H4C16 (BioGRID) [PMID 30804502]; H4C2 (BioGRID) [PMID 30804502]; H4C3 (BioGRID) [PMID 30804502]; H4C4 (BioGRID) [PMID 30804502]; H4C5 (BioGRID) [PMID 30804502]; H4C6 (BioGRID) [PMID 30804502]; H4C8 (BioGRID) [PMID 30804502]; H4C9 (BioGRID) [PMID 30804502]; HAPSTR1 (BioGRID) [PMID 35776542]; HBS1L (HPRD) [PMID 12234937]; HERC2 (BioGRID) [PMID 29511261]; HMG20B (BioGRID) [PMID 35831314].
CHERP interacts with HNF4A (BIND) [PMID 14988562]; HNRNPA1 (BioGRID) [PMID 34079125]; HNRNPH3 (IntAct/BioGRID) [PMID 22365833]; HNRNPL (BioGRID) [PMID 35271311]; HSPD1 (BioGRID/HPRD) [PMID 12234937, 35831314]; IFITM3 (HPRD) [PMID 12234937]; ILF2 (BioGRID) [PMID 33961781]; JMJD6 (IntAct/BioGRID) [PMID 28514442, 33961781]; KIF14 (BioGRID) [PMID 31586073]; KIF20A (BioGRID) [PMID 31586073]; KIF23 (BioGRID) [PMID 31586073]; KRR1 (BioGRID) [PMID 33961781]; KRTAP11-1 (IntAct/BioGRID) [PMID 32296183]; LARP4B (BioGRID) [PMID 33961781]; LARP7 (BioGRID) [PMID 33961781]; LASP1 (IntAct/BioGRID) [PMID 32296183]; LATS1 (BioGRID) [PMID 35941108]; LIN28A (IntAct/BioGRID) [PMID 33961781, 34816099]; LIN28B (BioGRID) [PMID 33961781]; LRRK2 (IntAct) [PMID 24947832, 31046837]; LUC7L (IntAct/BioGRID) [PMID 22365833]; LYN (IntAct/BioGRID) [PMID 31980649]; MAGEB2 (BioGRID) [PMID 33961781]; MAGED1 (IntAct/BioGRID) [PMID 32296183]; MAPK3 (IntAct/BioGRID) [PMID 32707033].
CHERP interacts with MARCKS (BioGRID) [PMID 30942445]; MAST1 (IntAct/BioGRID) [PMID 32707033]; MAX (BIND) [PMID 12808131]; MECOM (BioGRID) [PMID 23858473]; MEN1 (BioGRID) [PMID 35850772]; MIR106B (BioGRID) [PMID 28431233]; MIR200C (BioGRID) [PMID 28431233]; MIR363 (BioGRID) [PMID 28431233]; MIRLET7A2 (BioGRID) [PMID 28431233]; MIRLET7C (BioGRID) [PMID 28431233]; MIRLET7D (BioGRID) [PMID 28431233]; MIRLET7E (BioGRID) [PMID 28431233]; MIRLET7G (BioGRID) [PMID 28431233]; MIRLET7I (BioGRID) [PMID 28431233]; MYC (BIND/BioGRID) [PMID 12808131, 36424410]; MYCN (BioGRID) [PMID 35013218]; MYO1C (IntAct/BioGRID) [PMID 26496610]; NAA40 (BioGRID) [PMID 33916271]; NANOG (BioGRID) [PMID 26687479]; NBEAL2 (IntAct) [PMID 29187380]; NCBP1 (IntAct) [PMID 32960270]; NCBP2 (IntAct) [PMID 32960270]; NCBP3 (IntAct) [PMID 32960270]; NEIL1 (BioGRID) [PMID 33961781]; NR2C2 (BioGRID) [PMID 30463901].
CHERP interacts with NRG1 (HPRD) [PMID 12234937]; NTRK1 (BioGRID) [PMID 25921289]; OBSL1 (BioGRID) [PMID 24711643]; ODF2 (IntAct) [PMID 35709258]; PABPC5 (BioGRID) [PMID 33961781]; PAGE4 (BioGRID) [PMID 32698014]; PARP1 (BioGRID) [PMID 34079125, 35013556]; PDCD6 (BioGRID) [PMID 27716508]; PDE6A (BioGRID) [PMID 22939629]; PFAS (BioGRID) [PMID 22939629]; PHF5A (BioGRID/HPRD) [PMID 12234937, 33961781, 35831314]; PIP4K2C (BioGRID) [PMID 35271311]; PLEKHA4 (BioGRID) [PMID 31091453]; PLOD1 (IntAct/BioGRID) [PMID 28514442, 33961781]; PPIL4 (IntAct/BioGRID) [PMID 22365833]; PPP1CA (IntAct/BioGRID) [PMID 28330616]; PRKN (BioGRID) [PMID 35987950]; PRKRA (BioGRID) [PMID 33961781]; PRMT1 (BioGRID) [PMID 34728620]; PRPF38A (IntAct/BioGRID) [PMID 22365833]; PRPF40A (IntAct/BioGRID) [PMID 22365833]; PRR3 (BioGRID) [PMID 33961781]; PSMB10 (BioGRID) [PMID 35271311]; PUF60 (BioGRID) [PMID 35831314]; PURG (BioGRID) [PMID 33961781].
CHERP interacts with PYHIN1 (BioGRID) [PMID 28077445]; RACK1 (IntAct/BioGRID) [PMID 22365833]; RANBP2 (BioGRID) [PMID 35271311]; RBFOX2 (IntAct/BioGRID) [PMID 32296183]; RBM17 (IntAct/BioGRID/HPRD) [PMID 12234937, 28514442, 33961781, 35271311, 35831314]; RBM23 (IntAct/BioGRID) [PMID 22365833]; RBM39 (IntAct/BioGRID) [PMID 22365833]; RBM4B (BioGRID) [PMID 33961781]; RBM7 (IntAct/BioGRID) [PMID 22365833]; RC3H1 (BioGRID) [PMID 30209976]; REST (BioGRID) [PMID 27976729]; RNF113A (BioGRID) [PMID 35819319]; RNF4 (BioGRID) [PMID 29180619]; RNPS1 (IntAct/BioGRID) [PMID 22365833]; ROCK1 (BioGRID) [PMID 24981860]; RPA1 (BioGRID) [PMID 24332808]; RPA2 (BioGRID) [PMID 24332808]; RPA3 (BioGRID) [PMID 24332808]; RPL19 (BioGRID) [PMID 33961781]; RPL23AP32 (BioGRID) [PMID 33961781]; RPL3 (BioGRID) [PMID 33961781]; RPL31 (BioGRID) [PMID 33961781]; RPL35 (BioGRID) [PMID 33961781]; RPL36AL (BioGRID) [PMID 33961781]; RPL4 (BioGRID) [PMID 33961781].
CHERP interacts with RPLP0 (BioGRID) [PMID 33961781]; RPLP2 (BioGRID) [PMID 35831314]; RPS10 (BioGRID) [PMID 33961781]; RPS16 (BioGRID) [PMID 33961781]; RPS19 (BioGRID) [PMID 33961781]; RPS2 (IntAct/BioGRID) [PMID 26186194, 28514442, 33961781]; RPS3 (BioGRID) [PMID 33961781]; RPS8 (IntAct/BioGRID) [PMID 26186194, 28514442, 33961781]; RPSA (BioGRID) [PMID 26186194, 33961781]; RPSA2 (BioGRID) [PMID 33961781]; RSL1D1 (BioGRID) [PMID 35271311]; SART1 (IntAct/BioGRID) [PMID 22365833]; SAXO1 (IntAct/BioGRID) [PMID 32296183]; SCARNA22 (BioGRID) [PMID 22751105]; SF1 (IntAct) [PMID 26420826]; SF3A1 (BioGRID/HPRD) [PMID 12234937, 24981860, 35831314]; SF3A2 (IntAct/BioGRID/HPRD) [PMID 12234937, 17332742, 35831314]; SF3A3 (BioGRID) [PMID 24981860, 35831314]; SF3B1 (BioGRID/HPRD) [PMID 12234937, 35831314]; SF3B2 (BioGRID) [PMID 35831314]; SF3B3 (BioGRID/HPRD) [PMID 12234937, 35831314]; SF3B4 (IntAct/BioGRID/HPRD) [PMID 12234937, 22365833, 35831314]; SF3B5 (HPRD) [PMID 12234937]; SF3B6 (HPRD) [PMID 12234937]; SFSWAP (BioGRID) [PMID 33961781].
CHERP interacts with SGK3 (IntAct/BioGRID) [PMID 32707033]; SIRT7 (BioGRID) [PMID 22586326]; SMCHD1 (BioGRID) [PMID 24981860]; SMNDC1 (BioGRID/HPRD) [PMID 12234937, 35831314]; SNAI1 (BioGRID) [PMID 29331416]; SNIP1 (IntAct/BioGRID) [PMID 22365833, 30404004]; SNRNP27 (IntAct/BioGRID) [PMID 22365833]; SNRNP40 (BioGRID) [PMID 37689310]; SNRNP70 (IntAct/BioGRID) [PMID 22365833, 29802200]; SNRPA1 (BioGRID/HPRD) [PMID 12234937, 33961781]; SNRPB (BioGRID/HPRD) [PMID 12234937, 33961781, 35831314]; SNRPB2 (BioGRID/HPRD) [PMID 12234937, 33961781]; SNRPD1 (BioGRID/HPRD) [PMID 12234937, 35831314]; SNRPD2 (BioGRID/HPRD) [PMID 12234937, 35831314]; SNRPD3 (BioGRID/HPRD) [PMID 12234937, 35831314]; SNRPE (IntAct/BioGRID/HPRD) [PMID 12234937, 28514442, 33961781, 35831314]; SNRPF (BioGRID) [PMID 33961781]; SNRPG (BioGRID/HPRD) [PMID 12234937, 33961781]; SNW1 (IntAct/BioGRID) [PMID 20467437]; SORBS3 (IntAct/BioGRID) [PMID 32296183]; SRPK1 (IntAct/BioGRID) [PMID 23602568]; SRPK2 (IntAct/BioGRID) [PMID 23602568]; SRSF1 (BioGRID/HPRD) [PMID 12234937, 35831314]; SRSF4 (BioGRID) [PMID 33961781]; SRSF5 (BioGRID) [PMID 33961781].
CHERP interacts with SRSF6 (BioGRID) [PMID 33961781]; SRSF7 (BioGRID) [PMID 33961781]; STIP1 (BioGRID) [PMID 33239621]; STK16 (IntAct/BioGRID) [PMID 32707033]; STK38 (IntAct/BioGRID) [PMID 32707033]; TAF1 (BIND) [PMID 12808131]; TAF15 (BioGRID) [PMID 29884807]; TAF4 (BioGRID) [PMID 24981860]; TAX1BP1 (BioGRID) [PMID 33545068]; TIPARP (BioGRID) [PMID 35439318]; TLE3 (IntAct/BioGRID) [PMID 32296183]; TNIP2 (BioGRID) [PMID 27609421]; TOLLIP (BioGRID) [PMID 33545068]; TRAP1 (HPRD) [PMID 12234937]; TRIM21 (BioGRID) [PMID 24981860]; TRIM25 (BioGRID) [PMID 29117863]; TRIM26 (IntAct/BioGRID) [PMID 26496610]; TRIM67 (BioGRID) [PMID 36215168]; TTC14 (IntAct/BioGRID) [PMID 22365833]; TUBB3 (BioGRID) [PMID 35831314]; U2AF1 (IntAct/BioGRID) [PMID 22365833]; U2AF2 (IntAct/BioGRID) [PMID 22365833, 35831314]; U2SURP (IntAct/BioGRID/HPRD) [PMID 12234937, 24981860, 26344197, 30021884, 35271311, 35831314]; UBR5 (BioGRID) [PMID 31365120]; UFL1 (BioGRID) [PMID 32807901].
CHERP interacts with UHRF2 (BioGRID) [PMID 27114453]; USP37 (BioGRID) [PMID 26299517]; USP54 (IntAct/BioGRID) [PMID 32296183]; VIRMA (BioGRID) [PMID 29507755]; WBP4 (IntAct/BioGRID) [PMID 16055720]; WDFY2 (IntAct/BioGRID) [PMID 26186194, 28514442, 33961781]; WWP2 (BioGRID) [PMID 31048545]; XRCC3 (IntAct/BioGRID) [PMID 26496610]; YBX2 (BioGRID) [PMID 33961781]; YES1 (IntAct/BioGRID) [PMID 31980649]; ZMYND8 (IntAct/BioGRID) [PMID 26496610]; ZNF346 (BioGRID) [PMID 33961781]; ZNF827 (BioGRID) [PMID 22939629]; ZRANB1 (BioGRID) [PMID 35944360]; ZRSR2 (IntAct/BioGRID) [PMID 26186194, 28514442, 33961781].
CHERP is in a complex with DDX46 (CORUM) [PMID 12234937]; DHX15 (CORUM) [PMID 12234937]; DNAJC8 (CORUM) [PMID 12234937]; HMG20B (CORUM) [PMID 12234937]; HSPD1 (CORUM) [PMID 12234937]; PHF5A (CORUM) [PMID 12234937]; PUF60 (CORUM) [PMID 12234937]; RBM17 (CORUM) [PMID 12234937]; SF3A1 (CORUM) [PMID 12234937]; SF3A2 (CORUM) [PMID 12234937]; SF3A3 (CORUM) [PMID 12234937]; SF3B1 (CORUM) [PMID 12234937]; SF3B2 (CORUM) [PMID 12234937]; SF3B3 (CORUM) [PMID 12234937]; SF3B4 (CORUM) [PMID 12234937]; SF3B5 (CORUM) [PMID 12234937]; SF3B6 (CORUM) [PMID 12234937]; SMNDC1 (CORUM) [PMID 12234937]; SNRPA1 (CORUM) [PMID 12234937]; SNRPB (CORUM) [PMID 12234937]; SNRPB2 (CORUM) [PMID 12234937]; SNRPD1 (CORUM) [PMID 12234937]; SNRPD2 (CORUM) [PMID 12234937]; SNRPD3 (CORUM) [PMID 12234937]; SNRPE (CORUM) [PMID 12234937].
CHERP is in a complex with SNRPF (CORUM) [PMID 12234937]; SNRPG (CORUM) [PMID 12234937]; SRSF1 (CORUM) [PMID 12234937]; TRAP1 (CORUM) [PMID 12234937]; U2AF1 (CORUM) [PMID 12234937]; U2AF2 (CORUM) [PMID 12234937]; U2SURP (CORUM) [PMID 12234937].